Striatipes longicaudatus: curated Gene Ontology annotations
Source: UniProt-GOA
Evidence codes: ISS sequence or structural similarity

mitochondrial inner membrane (cellular component, GO:0005743)
- MT-CYB (Cytochrome b): located in, ISS
